Organism: Saccharomyces cerevisiae S288C
Source: Alliance of Genome Resources disease annotations
Evidence codes: IEA electronic annotation; IMP mutant phenotype; ISS sequence or structural similarity

Associated genes (2):
- IRA2 (Ras GTPase activating protein IRA2): implicated, IMP PMID:29662612; IMP PMID:25486365; ISS based on NF1 (Hsa) PMID:29662612; 1 more | implicated via orthology, IEA based on NF1 (Hsa), Nf1 (Dme), Nf1 (Mmu)
- IRA1 (GTPase-activating protein IRA1): implicated, IMP PMID:25486365; ISS based on NF1 (Hsa) PMID:25486365 | implicated via orthology, IEA based on NF1 (Hsa), Nf1 (Dme), Nf1 (Mmu)

Disease: neurofibromatosis 1
A neurofibromatosis characterized by multiple cafe-au-lait macules, skin fold freckling, neurofibromas, optic gliomas, Lisch nodules or choroidal abnormalities in the eye, or a specific bone abnormality that has material basis in the NF1 gene on chromosome 17q11.2. Bone abnormalities include a distinctive osseous lesion such as sphenoid dysplasia, anterolateral bowing of the tibia, or pseudarthrosis of a long bone.
Identifier: DOID:0111253
Synonyms: molluscum fibrosum; neurofibromatoses type I; neurofibromatosis I; neurofibromatosis type 1; neurofibromatosis type I; NF1
Parent terms: is a neurofibromatosis
Child terms with annotated genes: spinal neurofibromatosis (2)
